GO term: N4-(beta-N-acetylglucosaminyl)-L-asparaginase activity
Species: Caenorhabditis elegans
Database: Gene Ontology annotations
Description: Catalysis of the reaction: N(4)-(beta-N-acetyl-D-glucosaminyl)-L-asparagine + H2O = N-acetyl-beta-D-glucosaminylamine + L-aspartate + H+.
Identifier: GO:0003948
Parent terms: is a hydrolase activity, acting on carbon-nitrogen (but not peptide) bonds, in linear amides
Aspect: molecular function
Evidence codes: IBA biological aspect of ancestor; IEA electronic annotation

Genes annotated directly (1):
- R04B3.2 (Glycosylasparaginase beta chain): enables, IEA; IBA
